cataract 49
Homo sapiens, Rat Genome Database disease ontology annotations

A cataract characterized by congenital cataract located in the posterior region of the lens and that has material basis in heterozygous mutation in the PANK4 gene on chromosome 1p36.32.

Identifier: DOID:0061366
Synonyms: CTRCT49; posterior cataract 49
Parent terms: is a autosomal dominant disease; is a cataract
Evidence codes: IAGP association of genotype and phenotype

Genes annotated directly (1):
- PANK4 (pantothenate kinase 4 (inactive)): IAGP from ClinVar; IAGP from OMIM; IAGP from ClinVar PMID:25741868
